# normal meiotic sister chromatid cohesion at centromere during meiosis I

Organism: Schizosaccharomyces pombe
Source: PomBase single-locus phenotype annotations

A cellular process phenotype in which cohesion between sister chromatids is normal (i.e. indistinguishable from wild type) in centromeric regions during the first meiotic nuclear division.

Genes whose perturbation gives this phenotype (2):
- psm3 (cohesin subunit Psm3): psm3-KKQQ (amino_acid_mutation, Not assayed or wild type, Western blot assay) PMID:21979813
- sgo1 (shugoshin Sgo1): sgo1delta (deletion, microscopy) PMID:34851403

Identifier: FYPO:0006425
Synonyms: normal meiotic sister chromatid cohesion at centromere during first meiotic nuclear division; normal meiotic sister chromatid cohesion, centromeric, during meiosis I; normal sister chromatid cohesion at centromere during meiosis I
Parent terms: is a normal meiotic sister chromatid cohesion; is a normal meiotic sister chromatid cohesion at centromere
